Organism: Mus musculus
Source: singleCellBase
Tissue: Visual cortex

Markers, PMID 31027966 (1):
- Aqp4 (aquaporin 4)

Cell type: Astrocytes, Visual cortex
Papers: Neocortical Projection Neurons Instruct Inhibitory Interneuron Circuit Development in a Lineage-Dependent Manner
